# neonatal diabetes mellitus

Organism: Saccharomyces cerevisiae S288C
Source: Alliance of Genome Resources disease annotations
Evidence codes: ISS sequence or structural similarity

A diabetes mellitus that is characterized by hyperglycemia occurring within the first 6 months of life.

Associated genes (1):
- GLK1 (glucokinase): implicated, ISS based on GCK (Hsa) PMID:38627865

Further genes annotated to more specific terms (4):
- EMI2 (putative glucokinase)
- VMR1 (putative ATP-binding cassette multidrug transporter VMR1)
- HXK1 (hexokinase 1)
- HXK2 (hexokinase 2)

Identifier: DOID:11717
Synonyms: diabetes mellitus syndrome in newborn infant; neonatal diabetes
Parent terms: is a Infant, Newborn, Diseases; is a diabetes mellitus
Child terms with annotated genes: transient neonatal diabetes mellitus (1); permanent neonatal diabetes mellitus (5)
